Sprains and strains of back and neck
Homo sapiens, Enrichr library PheWeb 2019

Set type: genes mapped to variants associated with a trait
Resource: http://pheweb.sph.umich.edu/

Genes (19):
CEP41, SPRR2B, ITGB8, LRRC8B, ADAMTSL1, INTU, DPYSL3, TEAD4, HNF4G, DUSP10, SPATA6L, CRISPLD1, NENF, PACC1, FRG1BP, GBP6, SPRY2, FHIT, TANK
